# fungal-type cell wall beta-glucan biosynthetic process

Organism: Aspergillus nidulans FGSC A4
Source: Gene Ontology annotations
Aspect: biological process
Evidence codes: IBA biological aspect of ancestor; IEA electronic annotation

The chemical reactions and pathways resulting in the formation of beta-glucans, compounds composed of glucose residues linked by beta-D-glucosidic bonds, found in the walls of fungal cells.

Genes annotated directly (2):
- ANIA_08846 (SMI1/KNR4 family protein): involved in, IBA
- cwh41 (mannosyl-oligosaccharide glucosidase): involved in, IEA

Further genes annotated to more specific terms (5):
ANIA_03730, ANIA_07511, ANIA_11152, gel1, gel2

Identifier: GO:0070880
Synonyms: fungal-type cell wall beta-glucan anabolism; fungal-type cell wall beta-glucan biosynthesis; fungal-type cell wall beta-glucan formation; fungal-type cell wall beta-glucan synthesis
Parent terms: is a cell wall beta-glucan biosynthetic process; is a fungal-type cell wall polysaccharide biosynthetic process; is a fungal-type cell wall beta-glucan metabolic process
Child terms with annotated genes: fungal-type cell wall (1->3)-beta-D-glucan biosynthetic process (5)
